microRNA set: Neural Crest Cell Migration in Cancer
Species: Homo sapiens
Database: miEAA, miRPathDB WikiPathways mature

microRNAs (52):
- hsa-miR-101-3p
- hsa-miR-101-5p
- hsa-miR-10b-5p
- hsa-miR-124-3p
- hsa-miR-124-5p
- hsa-miR-125a-5p
- hsa-miR-125b-5p
- hsa-miR-126-3p
- hsa-miR-133a-5p
- hsa-miR-133b
- hsa-miR-139-5p
- hsa-miR-143-3p
- hsa-miR-146a-5p
- hsa-miR-155-5p
- hsa-miR-184
- hsa-miR-196b-5p
- hsa-miR-200b-3p
- hsa-miR-200c-3p
- hsa-miR-203a-5p
- hsa-miR-2054
- hsa-miR-206
- hsa-miR-21-5p
- hsa-miR-2117
- hsa-miR-22-3p
- hsa-miR-221-3p
- hsa-miR-29a-3p
- hsa-miR-29b-1-5p
- hsa-miR-29b-3p
- hsa-miR-29c-3p
- hsa-miR-33b-3p
- hsa-miR-371b-3p
- hsa-miR-422a
- hsa-miR-4273
- hsa-miR-451a
- hsa-miR-4682
- hsa-miR-4720-3p
- hsa-miR-4753-5p
- hsa-miR-4804-3p
- hsa-miR-490-5p
- hsa-miR-518c-5p
- hsa-miR-542-3p
- hsa-miR-5581-3p
- hsa-miR-582-5p
- hsa-miR-625-3p
- hsa-miR-6764-3p
- hsa-miR-6816-3p
- hsa-miR-6824-3p
- hsa-miR-7-5p
- hsa-miR-708-5p
- hsa-miR-7109-3p
- hsa-miR-7156-5p
- hsa-miR-8083
